# sulfate assimilation

Organism: Caenorhabditis elegans
Source: Gene Ontology annotations
Aspect: biological process
Evidence codes: IBA biological aspect of ancestor; IEA electronic annotation

The pathways by which inorganic sulfate is processed and incorporated into sulfated compounds.

Genes annotated directly (1):
- pps-1 (Sulfate adenylyltransferase): involved in, IEA; IBA

Identifier: GO:0000103
Synonyms: sulphate assimilation
Parent terms: is a sulfur compound metabolic process
